# GO0006685 sphingomyelin catabolic process

Organism: Homo sapiens
Source: miEAA, miRWalk GO mature

microRNAs (6):
hsa-let-7a-5p, hsa-miR-124-3p, hsa-miR-16-5p, hsa-miR-26b-5p, hsa-miR-331-3p, hsa-miR-335-5p
